# positive regulation of peptidyl-tyrosine phosphorylation (GO:0050731)

Organism: Homo sapiens
Source: miEAA, GO Annotations indirect mature

microRNAs (1031):
hsa-miR-5681a hsa-miR-126-5p hsa-miR-1248 hsa-miR-663a hsa-miR-542-3p hsa-miR-424-5p hsa-miR-5699-5p hsa-miR-548av-5p hsa-miR-548as-3p hsa-miR-26a-1-3p hsa-let-7i-5p hsa-miR-653-5p hsa-miR-211-3p hsa-miR-942-3p hsa-miR-4651 hsa-miR-4330 hsa-miR-147a hsa-let-7b-3p hsa-miR-6134 hsa-miR-451b hsa-miR-1179 hsa-miR-484 hsa-miR-4790-3p hsa-miR-4524b-3p hsa-miR-516a-3p
hsa-miR-1288-5p hsa-miR-5692a hsa-miR-329-3p hsa-miR-328-3p hsa-miR-592 hsa-miR-624-5p hsa-miR-6864-5p hsa-miR-548ad-5p hsa-miR-1228-3p hsa-miR-125b-1-3p hsa-miR-6130 hsa-miR-145-5p hsa-let-7f-1-3p hsa-miR-887-5p hsa-miR-4756-5p hsa-miR-1-5p hsa-miR-6878-5p hsa-miR-486-3p hsa-miR-2115-5p hsa-miR-579-3p hsa-miR-4748 hsa-miR-548as-5p hsa-miR-4784 hsa-miR-5003-3p hsa-miR-155-3p
hsa-miR-548at-3p hsa-miR-1184 hsa-miR-654-5p hsa-miR-660-3p hsa-miR-6133 hsa-miR-3121-5p hsa-miR-6715b-3p hsa-miR-149-5p hsa-miR-598-5p hsa-miR-6851-3p hsa-miR-320c hsa-miR-335-5p hsa-miR-6771-5p hsa-miR-1249-5p hsa-miR-539-5p hsa-miR-197-5p hsa-miR-6512-5p hsa-miR-4708-3p hsa-miR-664a-5p hsa-miR-718 hsa-miR-4307 hsa-miR-1908-5p hsa-miR-1291 hsa-miR-223-5p hsa-miR-3667-3p
hsa-miR-302a-5p hsa-miR-519d-3p hsa-miR-7-1-3p hsa-let-7f-5p hsa-miR-30d-3p hsa-miR-4798-3p hsa-miR-4725-3p hsa-miR-6512-3p hsa-miR-605-5p hsa-miR-330-3p hsa-miR-455-3p hsa-miR-371a-5p hsa-let-7d-5p hsa-miR-6893-5p hsa-miR-186-3p hsa-miR-520b-3p hsa-miR-449a hsa-miR-612 hsa-miR-548c-3p hsa-miR-30a-5p hsa-miR-6734-3p hsa-miR-4691-5p hsa-miR-3123 hsa-miR-4521 hsa-miR-548aa
hsa-miR-199b-5p hsa-miR-6764-5p hsa-miR-664b-3p hsa-miR-7157-5p hsa-miR-6881-5p hsa-miR-6871-5p hsa-miR-4672 hsa-miR-1238-3p hsa-miR-146a-5p hsa-miR-6864-3p hsa-miR-214-3p hsa-miR-6748-3p hsa-miR-452-5p hsa-miR-6510-5p hsa-miR-6858-3p hsa-miR-363-5p hsa-miR-16-1-3p hsa-miR-505-3p hsa-miR-361-5p hsa-miR-500a-3p hsa-miR-548x-5p hsa-miR-5688 hsa-miR-6875-3p hsa-miR-149-3p hsa-miR-3646
hsa-miR-377-5p hsa-miR-7159-5p hsa-miR-495-3p hsa-miR-1225-5p hsa-miR-6768-3p hsa-miR-6866-3p hsa-miR-5702 hsa-miR-4638-3p hsa-miR-3152-3p hsa-miR-4429 hsa-miR-6779-5p hsa-miR-1226-5p hsa-miR-552-5p hsa-miR-6826-3p hsa-miR-4776-3p hsa-miR-548a-5p hsa-miR-4682 hsa-miR-5590-3p hsa-miR-877-5p hsa-miR-502-5p hsa-miR-4533 hsa-miR-6856-5p hsa-miR-4772-3p hsa-miR-223-3p hsa-miR-6890-5p
hsa-miR-130b-5p hsa-miR-3180-5p hsa-miR-6749-3p hsa-miR-8053 hsa-miR-8089 hsa-miR-6737-5p hsa-miR-548k hsa-miR-4662a-5p hsa-miR-5197-5p hsa-miR-3198 hsa-miR-4433a-5p hsa-miR-6830-3p hsa-miR-1913 hsa-miR-4639-3p hsa-miR-6790-3p hsa-miR-4310 hsa-miR-1229-3p hsa-miR-7162-5p hsa-miR-5695 hsa-miR-1252-3p hsa-miR-944 hsa-miR-1972 hsa-miR-940 hsa-miR-5100 hsa-miR-7703
hsa-miR-3149 hsa-miR-6881-3p hsa-miR-6845-3p hsa-miR-627-3p hsa-miR-548t-3p hsa-miR-190a-3p hsa-miR-125b-5p hsa-miR-136-5p hsa-miR-335-3p hsa-miR-27a-3p hsa-miR-155-5p hsa-miR-218-5p hsa-miR-6802-5p hsa-miR-3197 hsa-miR-1304-3p hsa-miR-4757-5p hsa-miR-3153 hsa-miR-619-3p hsa-miR-615-3p hsa-miR-6785-5p hsa-miR-4284 hsa-miR-4678 hsa-miR-558 hsa-miR-6826-5p hsa-miR-491-5p
hsa-miR-603 hsa-miR-137-3p hsa-miR-6744-3p hsa-miR-4768-5p hsa-miR-98-3p hsa-miR-199a-5p hsa-miR-19b-3p hsa-miR-517c-3p hsa-miR-1915-3p hsa-miR-4280 hsa-miR-15b-5p hsa-miR-4795-3p hsa-miR-126-3p hsa-miR-548aq-5p hsa-miR-7844-5p hsa-miR-4793-5p hsa-miR-1205 hsa-miR-5587-3p hsa-miR-4728-3p hsa-miR-301b-3p hsa-miR-4753-3p hsa-miR-26b-5p hsa-miR-526b-3p hsa-miR-100-5p hsa-miR-6776-5p
hsa-miR-519e-5p hsa-miR-5698 hsa-miR-1910-5p hsa-miR-548h-3p hsa-miR-372-5p hsa-miR-379-5p hsa-miR-4718 hsa-miR-146b-5p hsa-miR-6868-3p hsa-miR-548ay-3p hsa-miR-3927-3p hsa-miR-582-5p hsa-miR-4263 hsa-miR-520h hsa-miR-8054 hsa-miR-18b-5p hsa-miR-548h-5p hsa-miR-4789-5p hsa-miR-5703 hsa-miR-597-5p hsa-miR-6841-3p hsa-miR-519d-5p hsa-miR-6080 hsa-miR-6780b-5p hsa-miR-6132
hsa-miR-4762-5p hsa-miR-324-5p hsa-miR-3672 hsa-miR-4434 hsa-miR-6792-3p hsa-miR-622 hsa-miR-4667-5p hsa-miR-302c-3p hsa-miR-5088-5p hsa-miR-4797-5p hsa-miR-1237-3p hsa-miR-4799-3p hsa-miR-3692-3p hsa-miR-548b-5p hsa-miR-5000-3p hsa-miR-6721-5p hsa-miR-4524b-5p hsa-miR-2052 hsa-miR-1283 hsa-miR-17-3p hsa-miR-6883-5p hsa-miR-328-5p hsa-miR-372-3p hsa-miR-374a-5p hsa-miR-204-5p
hsa-miR-4477a hsa-miR-302e hsa-miR-4441 hsa-miR-8084 hsa-miR-3655 hsa-miR-6746-5p hsa-miR-708-5p hsa-miR-187-5p hsa-miR-4508 hsa-miR-302a-3p hsa-miR-4723-5p hsa-miR-6738-5p hsa-miR-30a-3p hsa-miR-4795-5p hsa-miR-6759-5p hsa-miR-3173-5p hsa-miR-4799-5p hsa-miR-369-3p hsa-miR-4493 hsa-miR-6835-5p hsa-miR-205-3p hsa-miR-920 hsa-miR-20b-5p hsa-miR-454-5p hsa-miR-5011-5p
hsa-miR-6891-5p hsa-miR-4719 hsa-miR-575 hsa-miR-30b-5p hsa-miR-5588-5p hsa-miR-338-5p hsa-miR-513b-3p hsa-miR-548d-3p hsa-miR-302b-5p hsa-miR-1293 hsa-miR-4279 hsa-miR-3916 hsa-miR-483-3p hsa-miR-548au-5p hsa-miR-186-5p hsa-miR-27a-5p hsa-miR-3194-5p hsa-miR-4720-5p hsa-miR-6499-3p hsa-miR-4659b-3p hsa-miR-3928-3p hsa-miR-4476 hsa-miR-4322 hsa-miR-3065-3p hsa-miR-873-3p
hsa-miR-6727-3p hsa-miR-410-3p hsa-miR-548g-5p hsa-miR-34a-5p hsa-miR-8485 hsa-miR-668-3p hsa-miR-877-3p hsa-miR-6787-3p hsa-miR-24-3p hsa-miR-520g-3p hsa-miR-1914-3p hsa-miR-3156-3p hsa-miR-338-3p hsa-miR-7976 hsa-miR-374b-5p hsa-miR-181b-2-3p hsa-miR-15a-5p hsa-miR-607 hsa-miR-346 hsa-miR-3163 hsa-miR-6081 hsa-miR-548z hsa-miR-1277-5p hsa-miR-1253 hsa-miR-4692
hsa-miR-7975 hsa-miR-5586-3p hsa-miR-647 hsa-miR-548o-5p hsa-miR-1224-3p hsa-miR-3122 hsa-miR-6802-3p hsa-miR-6763-3p hsa-miR-365a-3p hsa-miR-3132 hsa-miR-6794-3p hsa-miR-3977 hsa-miR-6842-3p hsa-miR-518c-3p hsa-miR-6733-3p hsa-miR-6829-3p hsa-miR-197-3p hsa-miR-3689b-3p hsa-miR-3189-5p hsa-miR-3973 hsa-miR-4452 hsa-miR-29a-3p hsa-miR-362-5p hsa-miR-548y hsa-miR-4999-5p
hsa-miR-1305 hsa-miR-4707-5p hsa-miR-4705 hsa-miR-3679-3p hsa-miR-670-3p hsa-miR-4311 hsa-miR-519c-3p hsa-miR-519b-3p hsa-miR-7111-5p hsa-miR-3662 hsa-miR-6794-5p hsa-miR-4478 hsa-miR-1296-3p hsa-miR-6720-5p hsa-miR-4645-5p hsa-miR-922 hsa-miR-4717-3p hsa-miR-3160-3p hsa-miR-3622b-5p hsa-miR-148b-3p hsa-miR-5193 hsa-miR-505-5p hsa-miR-4640-5p hsa-miR-638 hsa-miR-4736
hsa-miR-96-5p hsa-miR-4667-3p hsa-miR-503-5p hsa-miR-6755-5p hsa-miR-1343-5p hsa-miR-1321 hsa-miR-1294 hsa-miR-766-5p hsa-miR-425-3p hsa-miR-6717-5p hsa-miR-485-5p hsa-miR-7977 hsa-miR-6739-3p hsa-miR-4638-5p hsa-miR-3200-3p hsa-miR-129-1-3p hsa-miR-193b-3p hsa-miR-7155-5p hsa-miR-6769b-5p hsa-miR-6784-3p hsa-miR-574-5p hsa-miR-559 hsa-miR-93-5p hsa-miR-4739 hsa-miR-3119
hsa-miR-30c-5p hsa-miR-6868-5p hsa-miR-3664-5p hsa-miR-6780a-3p hsa-miR-302f hsa-miR-9-5p hsa-miR-4642 hsa-miR-3671 hsa-miR-377-3p hsa-miR-510-5p hsa-miR-548am-3p hsa-miR-34b-3p hsa-miR-5007-5p hsa-miR-27b-3p hsa-miR-3150a-3p hsa-miR-188-3p hsa-miR-520f-5p hsa-miR-296-5p hsa-miR-6741-3p hsa-miR-1264 hsa-miR-6127 hsa-miR-6745 hsa-miR-4763-3p hsa-miR-1827 hsa-miR-152-3p
hsa-miR-510-3p hsa-miR-4522 hsa-miR-4773 hsa-miR-552-3p hsa-miR-34c-5p hsa-miR-181c-3p hsa-miR-4487 hsa-miR-4649-3p hsa-miR-1247-3p hsa-miR-4524a-5p hsa-miR-6514-3p hsa-miR-7156-3p hsa-miR-7106-3p hsa-miR-6836-5p hsa-miR-144-3p hsa-miR-769-3p hsa-miR-6865-5p hsa-miR-3688-5p hsa-miR-590-5p hsa-miR-5699-3p hsa-miR-5001-5p hsa-miR-6765-5p hsa-miR-4716-3p hsa-miR-185-3p hsa-miR-4789-3p
hsa-miR-4635 hsa-miR-6089 hsa-miR-3978 hsa-miR-548aj-3p hsa-miR-3922-5p hsa-miR-375-3p hsa-miR-302d-3p hsa-miR-615-5p hsa-miR-6778-5p hsa-miR-6787-5p hsa-miR-4296 hsa-miR-181b-3p hsa-miR-517a-3p hsa-miR-1262 hsa-miR-373-3p hsa-miR-451a hsa-miR-195-5p hsa-miR-192-3p hsa-miR-6762-3p hsa-miR-548au-3p hsa-miR-28-3p hsa-miR-29b-3p hsa-miR-6788-5p hsa-miR-5571-3p hsa-miR-1265
hsa-miR-548w hsa-miR-576-5p hsa-miR-6862-3p hsa-miR-128-3p hsa-miR-216b-5p hsa-miR-5196-5p hsa-miR-6763-5p hsa-miR-300 hsa-miR-520d-3p hsa-miR-135a-5p hsa-miR-5197-3p hsa-miR-1303 hsa-miR-17-5p hsa-miR-23b-3p hsa-miR-658 hsa-miR-29b-1-5p hsa-miR-1307-3p hsa-miR-194-3p hsa-miR-548d-5p hsa-miR-150-5p hsa-miR-6731-5p hsa-miR-6760-5p hsa-miR-8085 hsa-miR-19a-3p hsa-miR-6742-3p
hsa-miR-92a-1-5p hsa-miR-5008-5p hsa-miR-567 hsa-miR-30c-1-3p hsa-miR-7846-3p hsa-miR-8083 hsa-miR-6756-3p hsa-miR-106a-5p hsa-miR-142-3p hsa-miR-6847-3p hsa-miR-548j-3p hsa-miR-6884-5p hsa-miR-548x-3p hsa-miR-4680-3p hsa-miR-4485-5p hsa-miR-4747-5p hsa-miR-4697-3p hsa-miR-4498 hsa-miR-766-3p hsa-miR-759 hsa-miR-92a-3p hsa-miR-548bb-5p hsa-miR-4802-3p hsa-miR-224-5p hsa-miR-625-5p
hsa-miR-661 hsa-miR-6509-5p hsa-miR-568 hsa-miR-3929 hsa-miR-331-5p hsa-miR-6821-3p hsa-miR-5003-5p hsa-miR-376a-2-5p hsa-miR-548b-3p hsa-miR-5693 hsa-miR-6827-5p hsa-miR-625-3p hsa-miR-6793-3p hsa-miR-6722-3p hsa-miR-4653-3p hsa-miR-214-5p hsa-miR-4722-3p hsa-miR-4695-3p hsa-miR-3689d hsa-miR-3938 hsa-miR-5196-3p hsa-miR-936 hsa-miR-181d-3p hsa-miR-183-5p hsa-miR-4711-3p
hsa-miR-6875-5p hsa-miR-3674 hsa-miR-6834-5p hsa-miR-583 hsa-miR-320a-3p hsa-miR-106b-5p hsa-miR-6747-3p hsa-miR-520c-3p hsa-miR-3924 hsa-miR-6809-3p hsa-miR-532-3p hsa-miR-1287-3p hsa-miR-133a-3p hsa-miR-4710 hsa-miR-1225-3p hsa-miR-3150b-3p hsa-miR-4529-5p hsa-miR-3937 hsa-miR-6799-3p hsa-miR-580-3p hsa-miR-4252 hsa-miR-604 hsa-miR-4695-5p hsa-miR-548ak hsa-miR-383-3p
hsa-miR-1260a hsa-miR-3941 hsa-miR-4271 hsa-miR-20a-5p hsa-miR-6840-3p hsa-miR-548ah-3p hsa-miR-6883-3p hsa-miR-4664-5p hsa-miR-4483 hsa-miR-5683 hsa-miR-6734-5p hsa-miR-4779 hsa-miR-648 hsa-miR-122b-5p hsa-miR-206 hsa-miR-27b-5p hsa-let-7b-5p hsa-miR-3202 hsa-miR-6895-5p hsa-miR-6882-3p hsa-miR-6882-5p hsa-miR-129-5p hsa-miR-429 hsa-miR-6888-3p hsa-miR-222-5p
hsa-miR-211-5p hsa-miR-202-3p hsa-miR-1260b hsa-miR-6780a-5p hsa-miR-33b-5p hsa-miR-3158-3p hsa-miR-384 hsa-miR-383-5p hsa-miR-330-5p hsa-miR-6779-3p hsa-miR-548c-5p hsa-miR-3065-5p hsa-miR-4286 hsa-miR-4510 hsa-miR-4726-5p hsa-miR-23a-3p hsa-miR-2110 hsa-miR-33a-5p hsa-miR-6833-3p hsa-miR-5692c hsa-miR-6815-5p hsa-miR-4464 hsa-miR-3689c hsa-miR-519a-3p hsa-miR-6836-3p
hsa-miR-4727-5p hsa-miR-6846-3p hsa-miR-423-3p hsa-miR-5682 hsa-miR-3680-5p hsa-miR-497-5p hsa-miR-31-5p hsa-miR-1228-5p hsa-miR-574-3p hsa-miR-185-5p hsa-miR-4735-5p hsa-miR-302b-3p hsa-miR-6748-5p hsa-miR-4484 hsa-miR-4671-3p hsa-miR-4265 hsa-miR-216a-5p hsa-miR-548i hsa-miR-1207-5p hsa-miR-3158-5p hsa-miR-6502-5p hsa-miR-1909-3p hsa-miR-7111-3p hsa-miR-6876-5p hsa-miR-7854-3p
hsa-miR-215-5p hsa-miR-362-3p hsa-miR-148a-3p hsa-miR-432-5p hsa-miR-6887-3p hsa-miR-10a-3p hsa-miR-7845-5p hsa-miR-6510-3p hsa-miR-320d hsa-miR-501-5p hsa-miR-1915-5p hsa-miR-7-2-3p hsa-miR-4770 hsa-miR-548ae-3p hsa-miR-374b-3p hsa-miR-5692b hsa-miR-331-3p hsa-miR-4781-5p hsa-miR-890 hsa-miR-4428 hsa-miR-2278 hsa-miR-6516-5p hsa-miR-4698 hsa-miR-765 hsa-miR-6832-3p
hsa-miR-3621 hsa-miR-744-5p hsa-miR-122-5p hsa-miR-6817-5p hsa-miR-299-5p hsa-miR-6859-5p hsa-miR-3622a-3p hsa-miR-10a-5p hsa-miR-8065 hsa-miR-381-3p hsa-miR-3165 hsa-miR-26a-5p hsa-miR-4758-3p hsa-miR-6129 hsa-miR-6793-5p hsa-miR-4650-5p hsa-miR-516b-3p hsa-miR-4659a-3p hsa-miR-22-3p hsa-miR-21-5p hsa-miR-7851-3p hsa-miR-1285-3p hsa-miR-342-5p hsa-miR-548ap-5p hsa-miR-96-3p
hsa-miR-5194 hsa-miR-511-5p hsa-miR-219b-3p hsa-miR-4769-3p hsa-miR-630 hsa-miR-5582-3p hsa-miR-3184-5p hsa-miR-28-5p hsa-miR-30c-2-3p hsa-miR-6799-5p hsa-miR-4458 hsa-miR-4766-5p hsa-miR-130a-3p hsa-miR-548aq-3p hsa-miR-4295 hsa-miR-5589-3p hsa-miR-378a-3p hsa-miR-1537-5p hsa-miR-297 hsa-miR-4786-5p hsa-miR-3619-3p hsa-miR-4793-3p hsa-miR-125a-5p hsa-miR-125a-3p hsa-miR-181a-5p
hsa-miR-4438 hsa-miR-6747-5p hsa-let-7e-5p hsa-miR-188-5p hsa-miR-6513-5p hsa-miR-129-2-3p hsa-miR-6715a-3p hsa-miR-1277-3p hsa-miR-496 hsa-miR-4668-5p hsa-miR-140-5p hsa-miR-4511 hsa-miR-7847-3p hsa-miR-200b-3p hsa-miR-7160-5p hsa-miR-184 hsa-miR-6807-5p hsa-miR-5587-5p hsa-miR-6842-5p hsa-miR-92a-2-5p hsa-miR-6867-5p hsa-let-7c-3p hsa-miR-4273 hsa-miR-509-5p hsa-miR-548ap-3p
hsa-miR-221-5p hsa-miR-4500 hsa-miR-143-3p hsa-miR-3689a-3p hsa-miR-891a-3p hsa-miR-138-5p hsa-miR-5591-5p hsa-miR-4301 hsa-miR-4687-5p hsa-miR-5694 hsa-miR-205-5p hsa-miR-762 hsa-miR-6126 hsa-miR-4306 hsa-miR-30d-5p hsa-miR-548aj-5p hsa-miR-515-5p hsa-miR-8071 hsa-miR-4421 hsa-miR-190b-5p hsa-miR-150-3p hsa-miR-151a-5p hsa-miR-6808-5p hsa-miR-30e-5p hsa-miR-8073
hsa-miR-6088 hsa-miR-3169 hsa-miR-3665 hsa-miR-4276 hsa-miR-1292-3p hsa-miR-422a hsa-miR-3156-5p hsa-miR-4794 hsa-miR-605-3p hsa-miR-6775-3p hsa-miR-489-3p hsa-miR-937-5p hsa-miR-124-3p hsa-miR-4531 hsa-miR-3162-3p hsa-miR-18a-5p hsa-miR-619-5p hsa-miR-511-3p hsa-miR-892c-5p hsa-miR-6754-5p hsa-miR-6079 hsa-miR-633 hsa-miR-6819-5p hsa-miR-1537-3p hsa-miR-6838-5p
hsa-miR-101-5p hsa-miR-3529-5p hsa-miR-4516 hsa-miR-92b-3p hsa-miR-7110-5p hsa-miR-1233-5p hsa-miR-6831-5p hsa-miR-299-3p hsa-miR-107 hsa-miR-3120-3p hsa-miR-3666 hsa-miR-4300 hsa-miR-6736-5p hsa-miR-6758-5p hsa-miR-3126-5p hsa-miR-636 hsa-miR-200a-3p hsa-miR-6730-5p hsa-miR-8063 hsa-miR-616-5p hsa-miR-4482-5p hsa-miR-6797-5p hsa-miR-4673 hsa-miR-4418 hsa-miR-373-5p
hsa-miR-6778-3p hsa-miR-4676-5p hsa-miR-4436a hsa-miR-504-3p hsa-miR-6880-5p hsa-miR-3175 hsa-miR-199a-3p hsa-miR-146b-3p hsa-miR-3925-5p hsa-let-7g-5p hsa-miR-548ab hsa-miR-675-5p hsa-miR-30e-3p hsa-miR-324-3p hsa-miR-769-5p hsa-miR-6870-3p hsa-miR-423-5p hsa-miR-6791-3p hsa-miR-16-5p hsa-miR-665 hsa-miR-873-5p hsa-miR-6812-5p hsa-miR-4270 hsa-miR-190a-5p hsa-miR-4497
hsa-miR-4433b-5p hsa-miR-30b-3p hsa-miR-6502-3p hsa-miR-4454 hsa-miR-6756-5p hsa-miR-339-3p hsa-miR-320b hsa-miR-6733-5p hsa-miR-221-3p hsa-miR-590-3p hsa-miR-1301-5p hsa-miR-490-3p hsa-miR-548bb-3p hsa-miR-608 hsa-miR-7151-3p hsa-miR-5680 hsa-miR-6755-3p hsa-miR-548e-5p hsa-miR-4492 hsa-miR-6086 hsa-miR-3913-5p hsa-miR-6849-3p hsa-miR-6078 hsa-miR-3173-3p hsa-miR-7705
hsa-miR-450a-1-3p hsa-miR-541-3p hsa-miR-2392 hsa-let-7c-5p hsa-miR-95-5p hsa-miR-4726-3p hsa-miR-6873-3p hsa-miR-4420 hsa-miR-6726-3p hsa-miR-6832-5p hsa-miR-142-5p hsa-miR-192-5p hsa-miR-133b hsa-let-7a-5p hsa-miR-32-5p hsa-miR-3133 hsa-miR-6890-3p hsa-miR-4309 hsa-miR-663b hsa-miR-301a-3p hsa-miR-488-3p hsa-miR-130b-3p hsa-miR-6732-3p hsa-miR-767-5p hsa-miR-7152-5p
hsa-miR-3714 hsa-miR-1295b-5p hsa-miR-5585-5p hsa-miR-6739-5p hsa-miR-4738-3p hsa-miR-6811-3p hsa-miR-508-5p hsa-miR-1273h-5p hsa-miR-504-5p hsa-miR-548ac hsa-miR-10b-5p hsa-miR-8080 hsa-miR-382-5p hsa-miR-4700-5p hsa-miR-6871-3p hsa-miR-3120-5p hsa-miR-4728-5p hsa-miR-421 hsa-miR-6873-5p hsa-miR-3179 hsa-miR-6771-3p hsa-miR-219a-1-3p hsa-miR-222-3p hsa-miR-302d-5p hsa-miR-670-5p
hsa-miR-548j-5p hsa-miR-548ay-5p hsa-miR-1-3p hsa-miR-141-5p hsa-miR-3130-5p hsa-miR-101-3p hsa-let-7a-3p hsa-miR-6803-5p hsa-miR-6090 hsa-miR-9-3p hsa-miR-1207-3p hsa-miR-500b-5p hsa-miR-7106-5p hsa-miR-520e-3p hsa-miR-548l hsa-miR-298 hsa-miR-342-3p hsa-miR-548an hsa-miR-371b-5p hsa-miR-6751-5p hsa-miR-7156-5p hsa-miR-4703-3p hsa-miR-6851-5p hsa-miR-103a-3p hsa-miR-6504-3p
hsa-miR-345-3p hsa-miR-98-5p hsa-miR-6726-5p hsa-miR-1249-3p hsa-miR-454-3p hsa-miR-409-3p hsa-miR-595 hsa-miR-4662a-3p hsa-miR-203a-3p hsa-miR-4266 hsa-miR-548ae-5p hsa-miR-4451 hsa-miR-3529-3p hsa-miR-4666a-3p hsa-miR-3139 hsa-miR-6768-5p hsa-miR-3125 hsa-miR-6766-5p hsa-miR-6752-5p hsa-miR-520a-3p hsa-miR-4475 hsa-miR-942-5p hsa-miR-3127-3p hsa-miR-509-3-5p hsa-miR-512-3p
hsa-miR-4701-3p hsa-miR-134-5p hsa-miR-6516-3p hsa-miR-6870-5p hsa-miR-548ar-5p hsa-miR-1912-3p hsa-miR-6716-5p hsa-miR-4514 hsa-miR-25-3p hsa-miR-5696 hsa-miR-4644 hsa-miR-939-5p hsa-miR-548f-5p hsa-miR-6825-5p hsa-miR-646 hsa-miR-7849-3p hsa-miR-548am-5p hsa-miR-8070 hsa-miR-6729-3p hsa-miR-4646-3p hsa-miR-7150 hsa-miR-6769a-5p hsa-miR-506-5p hsa-miR-6501-3p hsa-miR-200c-3p
hsa-miR-449b-5p hsa-miR-29c-3p hsa-miR-570-3p hsa-miR-361-3p hsa-miR-376a-5p hsa-miR-637
